Organism: Homo sapiens
Source: ChEA3 tissue library, osteoblast
Content: genes co-expressed with the factor in samples of this tissue

Co-expressed genes (300):
AC006022.4, AF238380.8, FAM166AP1, FGF4, IL6RP1, MS4A13, OR7E83P, RP11-230C9.1, RP5-1100H13.3, RP5-831C21.1, SPIC, TRIM49D1, YY1P1, RP11-320N7.1, TNNI1, CHRND, MYH7, OR10R3P, GPR179, PAX7, MYMK, MYF5, GATA5, XAGE1A, C6orf15,
VGLL2, MYOD1, IRS4, CYP4F32P, MAGEB2, AC006548.26, AC073464.11, AP000362.1, CASP1P1, CH17-60O17.1, CH17-60O17.4, CTD-2272G21.1, CTD-2526L21.2, CTD-2587H24.4, CTD-2651B20.2, DUX4L10, DUX4L11, DUX4L14, DUX4L15, ENSAP3, FAM8A3P, FGFR1OP2P1, GAGE12C, GAGE12D, GKN3P,
HBZ, HMGB1P29, IGHV3-79, IGLV3-29, IGLV7-46, KRTAP8-2P, LA16C-349E11.1, MGAT2P1, MRPL50P1, MTCO2P4, MYCLP2, NCOR1P3, OR8S21P, PPP1R26P3, PPP1R2P5, RP1-66C13.4, RP11-1149M3.2, RP11-130N24.2, RP11-16F15.4, RP11-179A10.3, RP11-197B12.1, RP11-294C11.11, RP11-300I6.5, RP11-366M4.14, RP11-408E5.4,
RP11-432M8.19, RP11-544M22.3, RP11-636N17.1, RP11-983G14.2, RP4-607J2.1, RPL7P3, RPP40P2, SSR1P2, TRBV12-2, TRIM43CP, TRIM51BP, UGT1A5, UNCX, USP17L12, USP17L21, VDAC1P12, VN1R91P, IGHV3-42, RP11-294C11.3, SHD, RP6-24A23.6, RP1-302G2.5, MEPE, TAC3, F13A1,
RAPSN, WT1, ELAVL2, MYBPC1, KCNH2, SMYD1, ACTC1, MYL1, NOP56P2, ADGRA1, BPIFA1, ASB5, NPY5R, MYL2, MSTN, NCAPGP2, GABRA3, L1CAM, LBX1, KCNQ2, BECN2, UTF1, POU4F1, NKX2-1, CDH15,
MYOG, ALPK3, AVPR2, FNDC5, PRAME, CIR1P2, HOXB8, SOX8, HOXB6, PAGE2, LHX6, CHRNA1, WNT3A, NGFR, BEND4, OR2W3, HOXB5, TNNT2, MAGEB6, MYO18B, CDX2, EPHA7, UTS2R, SFRP5, DUSP9,
KLHL41, PRRT4, MYL11, MNX1, SGCA, SAGE1, CAMKV, SBK2, DUSP13B, ACTA1, NRAP, DUX4L13, GH2, IGHVII-65-1, NKX2-4, CAV3, MMP9, CT45A10, RP11-775A1.2, FOXD3, RP11-723C11.2, SOX21, FLT4, KLK8, TNFRSF13C,
HOXB9, HS3ST5, HOXB3, GZMB, PRR35, CKM, FITM1, SP9, MB, NNAT, HMX1, XIRP2, NES, ARPP21, CBFA2T3, MAPK15, GATA4, MAGEA2, TNNC1, TCF15, KLHL40, MYBPH, AMH, GALNT13, IGFBPL1,
MYO3A, MAGEA1, TRIM58, JPH1, CHRNG, PAGE5, ELMOD1, RBFOX1, GATM, HOOK1, OLIG2, CHRNA4, ACTB, MUSK, PITX3, MGAT5B, ARHGAP4, VASH2, MYF6, PRF1, FXYD6, NKX3-2, FAM163B, AC079987.2, RP13-26D14.2,
TRGV2, FGFR4, RASGRF1, TP73, EN2, MEGF10, BMP7, MAGEA4, RP11-551L14.8, TNNT3, SFTA3, MPO, LRRC17, RP1-85D24.1, LAD1, LHX1, MATK, CHRNB1, LTK, FRMPD1, LIN28B, DOK7, GABRQ, MYCL, NKAIN4,
DLL1, TBX20, COX6A2, SMPX, ILF3, HAND1, QRFPR, PRDM13, TMEM229A, GPC2, FOLR1, GBX1, CA2, IGKV1OR-2, NKX1-2, KCNJ4, LYPD6, CRPP1, RP11-641A6.8, SCGB1C1, TRDV2, OR2T8, PDX1, BHLHE23, CARD18,
GRPEL2P3, IGHV7-81, IGLC3, NUP210P1, OR2AT2P, OR7E163P, RP11-169D4.4, RP11-273P3.1, RP11-63E5.1, RPL23AP28, WNK2, IGLV11-55, TRIM55, VSIG2, TIE1, HBB, FXYD6-FXYD2, ACTN2, RP11-415I12.2, HOXB4, NCAM1, MEIOB, AC144838.2, OR4K3, OR5D3

Transcription factor: FIGLA (folliculogenesis specific bHLH transcription factor)
